Lepidobatrachus laevis: curated Gene Ontology annotations
Source: UniProt-GOA
Evidence codes: IDA direct assay

galactoside binding (molecular function, GO:0016936)
- PXN1 (Jeltraxin): enables, IDA PMID:14596590

extracellular region (cellular component, GO:0005576)
- PXN1: located in, IDA PMID:14596590
